microRNA set: mir-3913
Species: Homo sapiens
Database: miEAA, miRBase Family precursor

microRNAs (2):
- hsa-mir-3913-2
- hsa-mir-3913-1
